Organism: Rattus norvegicus
Source: Gene Ontology annotations
Aspect: biological process
Evidence codes: IBA biological aspect of ancestor; ISO sequence orthology

Genes annotated directly (2):
- Porcn (porcupine O-acyltransferase): involved in, IBA
- Wls: acts upstream of or within, ISO | involved in, IBA; ISO

GO term: Wnt protein secretion
The controlled release of a Wnt protein from a cell.
Identifier: GO:0061355
Parent terms: is a protein secretion; is a signal release
